Gene set: abnormal macrophage apoptosis
Species: Mus musculus (genes given as human orthologs)
Database: Harmonizome dataset MPO Gene-Phenotype Associations
Description: excessive or absent cell death in macrophages (Mammalian Phenotype Ontology, MP_0011073)
Link: http://www.informatics.jax.org/searches/Phat.cgi?id=MP:0011073
Set type: phenotype
Association: gene-phenotype associations from phenotyping studies of knockout mice
Measurement: association by various assays depending on phenotype

Genes (13):
DDIT3, ERO1A, TICAM1, MUC5B, PRKCE, MEFV, PCTP, SLC29A3, FAS, LGALS3, CAMK2G, FOS, CASP4
